Organism: Mus musculus
Source: miEAA, GO Annotations indirect mature

microRNAs (21):
mmu-let-7b-5p mmu-miR-1195 mmu-miR-1199-5p mmu-miR-149-5p mmu-miR-181a-5p mmu-miR-188-3p mmu-miR-1b-5p mmu-miR-3057-3p mmu-miR-3082-5p mmu-miR-3089-5p mmu-miR-466b-3p mmu-miR-466c-3p mmu-miR-466m-3p mmu-miR-466o-3p mmu-miR-466p-3p mmu-miR-5113 mmu-miR-5135 mmu-miR-541-5p mmu-miR-759 mmu-miR-871-5p mmu-miR-876-5p

microRNA set: ubiquitin-like protein conjugating enzyme binding (GO:0044390)
